Organism: Homo sapiens
Source: Enrichr library Orphanet Augmented 2021
Set type: genes associated with a disease
Resource: http://www.orphadata.org/

Genes (101):
- AAR2 (AAR2 splicing factor)
- ACTL6A (actin like 6A)
- AHCY (adenosylhomocysteinase)
- ALDH18A1 (aldehyde dehydrogenase 18 family member A1)
- ALG1 (ALG1 chitobiosyldiphosphodolichol beta-mannosyltransferase)
- ALG2 (ALG2 alpha-1,3/1,6-mannosyltransferase)
- ALG5 (ALG5 dolichyl-phosphate beta-glucosyltransferase)
- ATP5F1B (ATP synthase F1 subunit beta)
- ATRAID (all-trans retinoic acid induced differentiation factor)
- C1GALT1C1 (C1GALT1 specific chaperone 1)
- C5orf15 (chromosome 5 open reading frame 15)
- CCDC51 (coiled-coil domain containing 51)
- CCT7 (chaperonin containing TCP1 subunit 7)
- CDC23 (cell division cycle 23)
- CDK4 (cyclin dependent kinase 4)
- CNIH1 (cornichon family member 1)
- COPB1 (coat protein complex I subunit beta 1)
- COPZ1 (coat protein complex I subunit zeta 1)
- DCTPP1 (dCTP pyrophosphatase 1)
- DDOST (dolichyl-diphosphooligosaccharide--protein glycosyltransferase non-catalytic subunit)
- DOLK (dolichol kinase)
- DPAGT1 (dolichyl-phosphate N-acetylglucosaminephosphotransferase 1)
- DPP3 (dipeptidyl peptidase 3)
- EIF3I (eukaryotic translation initiation factor 3 subunit I)
- ERAL1 (Era like 12S mitochondrial rRNA chaperone 1)
- ERG28 (ergosterol biosynthesis 28 homolog)
- ERGIC3 (ERGIC and golgi 3)
- EXT2 (exostosin glycosyltransferase 2)
- FAF2 (Fas associated factor family member 2)
- FH (fumarate hydratase)
- GANAB (glucosidase II alpha subunit)
- GLO1 (glyoxalase I)
- GLT8D1 (glycosyltransferase 8 domain containing 1)
- GORASP2 (golgi reassembly stacking protein 2)
- GPN1 (GPN-loop GTPase 1)
- IARS2 (isoleucyl-tRNA synthetase 2, mitochondrial)
- ILF2 (interleukin enhancer binding factor 2)
- IMPDH2 (inosine monophosphate dehydrogenase 2)
- INTS14 (integrator complex subunit 14)
- JAGN1 (jagunal vesicle mediated transporter 1)
- KDELR2 (KDEL endoplasmic reticulum protein retention receptor 2)
- KRT10-AS1 (KRT10 antisense RNA 1)
- LMAN2L (lectin, mannose binding 2 like)
- LRRC42 (leucine rich repeat containing 42)
- MANF (mesencephalic astrocyte derived neurotrophic factor)
- METTL1 (methyltransferase 1, tRNA methylguanosine)
- MIPEP (mitochondrial intermediate peptidase)
- MPDU1 (mannose-P-dolichol utilization defect 1)
- MRPL15 (mitochondrial ribosomal protein L15)
- MRPL17 (mitochondrial ribosomal protein L17)
- MRPL45 (mitochondrial ribosomal protein L45)
- MRPL9 (mitochondrial ribosomal protein L9)
- MTCH2 (mitochondrial carrier 2)
- MYDGF (myeloid derived growth factor)
- NAXE (NAD(P)HX epimerase)
- NIF3L1 (NGG1 interacting factor 3 like 1)
- NSDHL (NAD(P) dependent 3-beta-hydroxysteroid dehydrogenase NSDHL)
- OSTC (oligosaccharyltransferase complex non-catalytic subunit)
- PDIA3 (protein disulfide isomerase family A member 3)
- PDIA4 (protein disulfide isomerase family A member 4)
- PDIA6 (protein disulfide isomerase family A member 6)
- PDZD11 (PDZ domain containing 11)
- PIGT (phosphatidylinositol glycan anchor biosynthesis class T)
- PIGU (phosphatidylinositol glycan anchor biosynthesis class U)
- POLD2 (DNA polymerase delta 2, accessory subunit)
- PPIB (peptidylprolyl isomerase B)
- PPIL1 (peptidylprolyl isomerase like 1)
- PRDX1 (peroxiredoxin 1)
- PRDX3 (peroxiredoxin 3)
- PRDX4 (peroxiredoxin 4)
- PRMT5 (protein arginine methyltransferase 5)
- PSMB4 (proteasome 20S subunit beta 4)
- PSMB5 (proteasome 20S subunit beta 5)
- RAN (RAN, member RAS oncogene family)
- RPLP0 (ribosomal protein lateral stalk subunit P0)
- RPN1 (ribophorin I)
- RPN2 (ribophorin II)
- RPP40 (ribonuclease P/MRP subunit p40)
- RTCB (RNA 2',3'-cyclic phosphate and 5'-OH ligase)
- SEC13 (SEC13 homolog, nuclear pore and COPII component)
- SEC61A1 (SEC61 translocon subunit alpha 1)
- SHMT2 (serine hydroxymethyltransferase 2)
- SLC35B2 (solute carrier family 35 member B2)
- SRPRB (SRP receptor subunit beta)
- STOML2 (stomatin like 2)
- STT3A (STT3 oligosaccharyltransferase complex catalytic subunit A)
- SURF4 (surfeit 4)
- TCTN3 (tectonic family member 3)
- TIMM23 (translocase of inner mitochondrial membrane 23)
- TMED10 (transmembrane p24 trafficking protein 10)
- TMED2 (transmembrane p24 trafficking protein 2)
- TMEM147 (transmembrane protein 147)
- TMEM14C (transmembrane protein 14C)
- TMEM177 (transmembrane protein 177)
- TMX2 (thioredoxin related transmembrane protein 2)
- TOMM34 (translocase of outer mitochondrial membrane 34)
- VPS25 (vacuolar protein sorting 25 homolog)
- WDR77 (WD repeat domain 77)
- YIF1A (Yip1 interacting factor homolog A, membrane trafficking protein)
- ZBTB9 (zinc finger and BTB domain containing 9)
- ZDHHC16 (zDHHC palmitoyltransferase 16)

Gene set: Orofaciodigital syndrome type 4 ORPHA:2753
